Organism: Macaca mulatta
Source: Gene Ontology annotations
Aspect: biological process
Evidence codes: IEA electronic annotation

Genes annotated directly (1):
- DNMT1 (DNA methyltransferase 1): involved in, IEA

GO term: negative regulation of phenotypic switching
Any process that stops, prevents or reduces the frequency, rate or extent of phenotypic switching.
Identifier: GO:1900240
Synonyms: down regulation of phenotypic switching; down-regulation of phenotypic switching; downregulation of phenotypic switching
Parent terms: is a negative regulation of cellular process; is a regulation of phenotypic switching
Regulates: negatively regulates phenotypic switching
